# MAPK13 (mitogen-activated protein kinase 13)

Organism: Homo sapiens
Source: KEA3, HIPPIE library
Content: binding partners from HIPPIE

Interacting proteins (120):
- TAF15 (TATA-box binding protein associated factor 15)
- RPLP2 (ribosomal protein lateral stalk subunit P2)
- CCT5 (chaperonin containing TCP1 subunit 5)
- CCT8 (chaperonin containing TCP1 subunit 8)
- APP (amyloid beta precursor protein)
- CCT6A (chaperonin containing TCP1 subunit 6A)
- EIF5B (eukaryotic translation initiation factor 5B)
- PDIA6 (protein disulfide isomerase family A member 6)
- MBP (myelin basic protein)
- DUS4L (dihydrouridine synthase 4 like)
- ARF3 (ARF GTPase 3)
- DDX3X (DEAD-box helicase 3 X-linked)
- DHX9 (DExH-box helicase 9)
- MAPK13 (mitogen-activated protein kinase 13)
- DUS3L (dihydrouridine synthase 3 like)
- ENO1 (enolase 1)
- CACYBP (calcyclin binding protein)
- YWHAZ (tyrosine 3-monooxygenase/tryptophan 5-monooxygenase activation protein zeta)
- MAPK12 (mitogen-activated protein kinase 12)
- FPR1 (formyl peptide receptor 1)
- PARP1 (poly(ADP-ribose) polymerase 1)
- PPP2CB (protein phosphatase 2 catalytic subunit beta)
- DDX1 (DEAD-box helicase 1)
- HNRNPA1 (heterogeneous nuclear ribonucleoprotein A1)
- TAGLN2 (transgelin 2)
- LDHA (lactate dehydrogenase A)
- PPP2CA (protein phosphatase 2 catalytic subunit alpha)
- RAN (RAN, member RAS oncogene family)
- CLTC (clathrin heavy chain)
- XRCC6 (X-ray repair cross complementing 6)
- SERBP1 (SERPINE1 mRNA binding protein 1)
- PTPN7 (protein tyrosine phosphatase non-receptor type 7)
- PHGDH (phosphoglycerate dehydrogenase)
- DUS1L (dihydrouridine synthase 1 like)
- CCT2 (chaperonin containing TCP1 subunit 2)
- HNRNPK (heterogeneous nuclear ribonucleoprotein K)
- MAPK3 (mitogen-activated protein kinase 3)
- TP53 (tumor protein p53)
- MAP3K7 (mitogen-activated protein kinase kinase kinase 7)
- HSP90B1 (heat shock protein 90 beta family member 1)
- ATP5F1A (ATP synthase F1 subunit alpha)
- JUNB (JunB proto-oncogene, AP-1 transcription factor subunit)
- RIPK2 (receptor interacting serine/threonine kinase 2)
- CBR1 (carbonyl reductase 1)
- MAP3K4 (mitogen-activated protein kinase kinase kinase 4)
- DUSP6 (dual specificity phosphatase 6)
- DUSP5 (dual specificity phosphatase 5)
- GAPDH (glyceraldehyde-3-phosphate dehydrogenase)
- PFN1 (profilin 1)
- HSPA5 (heat shock protein family A (Hsp70) member 5)
- DUS2 (dihydrouridine synthase 2)
- YWHAB (tyrosine 3-monooxygenase/tryptophan 5-monooxygenase activation protein beta)
- ATF2 (activating transcription factor 2)
- EEF2K (eukaryotic elongation factor 2 kinase)
- PTPRR (protein tyrosine phosphatase receptor type R)
- GDI2 (GDP dissociation inhibitor 2)
- EIF4A1 (eukaryotic translation initiation factor 4A1)
- AKIP1 (A-kinase interacting protein 1)
- FAS (Fas cell surface death receptor)
- PRKD1 (protein kinase D1)
- MAPKAPK5 (MAPK activated protein kinase 5)
- CCT3 (chaperonin containing TCP1 subunit 3)
- ALDOA (aldolase, fructose-bisphosphate A)
- G3BP1 (G3BP stress granule assembly factor 1)
- NONO (non-POU domain containing octamer binding)
- GPX4 (glutathione peroxidase 4)
- AHCY (adenosylhomocysteinase)
- MDH2 (malate dehydrogenase 2)
- TFG (trafficking from ER to golgi regulator)
- DUSP10 (dual specificity phosphatase 10)
- CKB (creatine kinase B)
- PABPC1 (poly(A) binding protein cytoplasmic 1)
- MAPK8IP2 (mitogen-activated protein kinase 8 interacting protein 2)
- CCT4 (chaperonin containing TCP1 subunit 4)
- LDHB (lactate dehydrogenase B)
- EPRS1 (glutamyl-prolyl-tRNA synthetase 1)
- PPA1 (inorganic pyrophosphatase 1)
- GANAB (glucosidase II alpha subunit)
- NASP (nuclear autoantigenic sperm protein)
- POTEF (POTE ankyrin domain family member F)
- HTRA2 (HtrA serine peptidase 2)
- UBA1 (ubiquitin like modifier activating enzyme 1)
- DUSP7 (dual specificity phosphatase 7)
- MARCKS (myristoylated alanine rich protein kinase C substrate)
- TMPO (thymopoietin)
- SINHCAF (SIN3-HDAC complex associated factor)
- PLS3 (plastin 3)
- PRDX6 (peroxiredoxin 6)
- FUS (FUS DNA/RNA binding protein)
- SQSTM1 (sequestosome 1)
- IQGAP1 (IQ motif containing GTPase activating protein 1)
- PGK1 (phosphoglycerate kinase 1)
- H1-4 (H1.4 linker histone, cluster member)
- MAPT (microtubule associated protein tau)
- RPS3 (ribosomal protein S3)
- PTPN5 (protein tyrosine phosphatase non-receptor type 5)
- DUSP22 (dual specificity phosphatase 22)
- NUCLEOLIN (nucleolin multifunctional protein)
- MAP2K6 (mitogen-activated protein kinase kinase 6)
- DUSP9 (dual specificity phosphatase 9)
- EEF2 (eukaryotic translation elongation factor 2)
- PAICS (phosphoribosylaminoimidazole carboxylase and phosphoribosylaminoimidazolesuccinocarboxamide synthase)
- PGAM1 (phosphoglycerate mutase 1)
- SFPQ (splicing factor proline and glutamine rich)
- ILF3 (interleukin enhancer binding factor 3)
- RPS14 (ribosomal protein S14)
- PKM (pyruvate kinase M1/2)
- STIP1 (stress induced phosphoprotein 1)
- IGF2BP2 (insulin like growth factor 2 mRNA binding protein 2)
- NUDC (nuclear distribution C, dynein complex regulator)
- YBX1 (Y-box binding protein 1)
- SMAD4 (SMAD family member 4)
- MAPK14 (mitogen-activated protein kinase 14)
- FGF12 (fibroblast growth factor 12)
- ANKLE2 (ankyrin repeat and LEM domain containing 2)
- DDIT3 (DNA damage inducible transcript 3)
- EEF1A1 (eukaryotic translation elongation factor 1 alpha 1)
- PDIA3 (protein disulfide isomerase family A member 3)
- GFM1 (G elongation factor mitochondrial 1)
- H1-2 (H1.2 linker histone, cluster member)
